Organism: Homo sapiens
Source: Gene Ontology annotations
Aspect: biological process
Evidence codes: IEA electronic annotation

Genes annotated directly: involved in, IEA (4):
- LUM (lumican)
- CYP1A1 (cytochrome P450 family 1 subfamily A member 1)
- HES1 (hes family bHLH transcription factor 1)
- HPCA (hippocalcin)

GO term: response to Aroclor 1254
Any process that results in a change in state or activity of a cell or an organism (in terms of movement, secretion, enzyme production, gene expression, etc.) as a result of an Aroclor 1254 stimulus.
Identifier: GO:1904010
Parent terms: is a response to chemical
